GO term: HIR complex
Species: Schizosaccharomyces pombe
Database: Gene Ontology annotations
Description: A protein complex proposed to be involved in replication-independent nucleosome assembly, by promoting histone deposition onto DNA. For example, in Saccharomyces, the complex contains Hir1p, Hir2p, Hir3p, and Hpc2p.
Identifier: GO:0000417
Synonyms: HIRA complex
Parent terms: is a protein-containing complex
Aspect: cellular component
Evidence codes: IBA biological aspect of ancestor; IDA direct assay; IEA electronic annotation; NAS non-traceable author statement

Genes annotated directly (4):
- hip1 (histone chaperone Hip1): part of, IDA PMID:16428807; IDA PMID:20976105; NAS PMID:20976105; IBA; 1 more
- hip3 (histone chaperone Hip3): part of, IDA PMID:16428807; IDA PMID:20976105; NAS PMID:20976105; IBA
- hip4 (histone H3.3-H4 chaperone, HIR complex subunit Hip4): part of, IDA PMID:20976105; NAS PMID:20976105
- slm9 (histone H3.3-H4 chaperone, HIR complex WD repeat subunit Hip2): part of, IDA PMID:16428807; IDA PMID:20976105; NAS PMID:20976105; IBA
